LINC01013 (long independently transcribed non-coding RNA 1013)
Homo sapiens, LncTarD

Positively regulated targets (1):
- SNAI1 (snail family transcriptional repressor 1): Anaplastic large cell lymphoma, cell invasion(+); PMID 28331184
